phosphopantetheine binding
Candidozyma auris, Gene Ontology annotations

Binding to phosphopantetheine, the vitamin pantetheine 4'-(dihydrogen phosphate).

Identifier: GO:0031177
Parent terms: is a vitamin binding; is a anion binding; is a modified amino acid binding; is a sulfur compound binding
Aspect: molecular function
Evidence codes: IEA electronic annotation

Genes annotated directly (2):
- CJI97_002482: enables, IEA
- CJI97_003346: enables, IEA
